metaphase/anaphase transition of mitotic cell cycle
Homo sapiens, Harmonizome dataset GO Biological Process Annotations 2015

The cell cycle process in which a cell progresses from metaphase to anaphase during mitosis, triggered by the activation of the anaphase promoting complex by Cdc20/Sleepy homolog which results in the degradation of Securin. (Gene Ontology, GO_0007091)

Link: http://amigo.geneontology.org/amigo/term/GO:0007091
Set type: biological process

Genes (7):
- APC (APC regulator of Wnt signaling pathway)
- BUB1B (BUB1 mitotic checkpoint serine/threonine kinase B)
- CDC23 (cell division cycle 23)
- CDC27 (cell division cycle 27)
- CIT (citron rho-interacting serine/threonine kinase)
- FBXO5 (F-box protein 5)
- PLK1 (polo like kinase 1)
